ehrlichiosis
Homo sapiens, Harmonizome dataset DISEASES Text-mining Gene-Disease Association Evidence Scores

A primary bacterial infectious disease that results_in infection located_in leukocyte, has_material_basis_in Ehrlichia chaffeensis or Anaplasma phagocytophilum, which are transmitted_by lone start stick and transmitted_by black-legged tick respectively. The infection has_symptom headache, has_symptom muscle aches, has_symptom fatigue and has_symptom rash. (Human Disease Ontology, DOID_10242)

Set type: disease
Association: gene-disease associations from automated text-mining of biomedical literature
Measurement: association by text-mining

Genes (145):
RGR, MAP3K20, MIX23, SELPLG, CILK1, NUP37, MMP12, FUT7, VAMP4, ATG14, UCK2, CD4, HSPD1, ATR, ABI1, ZC3HC1, CFLAR, TXNL1, BCL2A1, MYD88, PLEC, TNF, DECR1, ZFYVE1, FSCN2,
CS, DNASE1L1, IL10, ECHS1, CXCR2, ARPP21, DEFB1, CXCL2, CLPB, CXCL8, DEFB104B, PDE6A, NAA50, PRG1, IER3, STX16, TNFRSF9, BIRC3, NOD1, TLR2, SAMM50, RENBP, COA8, IL1B, PRKCD,
CRP, IFNG, STAT1, ITGAM, CEBPE, HES4, CUX1, IL18R1, PYCARD, VAMP2, SRRM1, CXCR1, ANK1, TFRC, PTPN13, NLRP12, REV1, DLD, GNG8, LAMP1, IL1R2, SPI1, RIPK2, SELP, DUT,
NLRP1, ITGAX, GOT1, PIM2, CASP4, GADD45B, GOT2, TLR4, PSMA7, GET4, STAB2, CXCR6, DEFB4A, MATK, NSF, IFT122, MAP2K3, ROCK1P1, BECN1, CEACAM8, M6PR, HGS, CXCL9, CCKAR, CYBB,
SELL, CCL2, ROCK1, NOD2, PLIN1, IL1A, CCL7, ANO1, IL1R1, GZMB, NFKB1, PNLIP, PRSS21, CD74, CLDN4, IGF2R, NTN1, RAC2, BAX, TNFAIP3, CENPV, FUT4, NFKBIA, ALB, LGALS4,
HTRA1, CXCL13, CCR1, CCL20, IRF1, JAK1, CXCL1, ILK, GSTM2, CCL5, NPC1, CCR2, UVRAG, PPBP, CTSL, CARD17P, CALR, CYGB, CD63, HBD
